microRNA set: nucleoside-triphosphatase regulator activity (GO:0060589)
Species: Homo sapiens
Database: miEAA, GO Annotations indirect mature

microRNAs (43):
hsa-miR-6789-3p hsa-miR-4722-3p hsa-miR-4436b-5p hsa-miR-218-5p hsa-miR-3652 hsa-miR-1229-3p hsa-miR-4284 hsa-miR-143-5p hsa-miR-24-3p hsa-miR-1304-3p hsa-miR-2276-3p hsa-miR-3124-3p hsa-miR-181a-5p hsa-miR-4768-5p hsa-miR-6747-3p hsa-miR-6809-3p hsa-miR-6873-3p hsa-miR-3679-3p hsa-miR-504-3p hsa-miR-5698 hsa-miR-891a-3p hsa-miR-4740-3p hsa-miR-6778-3p hsa-miR-575 hsa-miR-6727-3p
hsa-miR-142-3p hsa-miR-6833-3p hsa-miR-125b-5p hsa-miR-5693 hsa-miR-4786-3p hsa-miR-564 hsa-miR-8057 hsa-miR-4430 hsa-miR-6890-3p hsa-miR-6845-3p hsa-miR-3135b hsa-miR-4279 hsa-miR-122-5p hsa-miR-6499-3p hsa-miR-4676-5p hsa-miR-1976 hsa-miR-4438 hsa-miR-7151-3p
